flavin adenine dinucleotide binding
Homo sapiens, Gene Ontology annotations

Binding to FAD, flavin-adenine dinucleotide, the coenzyme or the prosthetic group of various flavoprotein oxidoreductase enzymes, in either the oxidized form, FAD, or the reduced form, FADH2.

Identifier: GO:0050660
Synonyms: FAD or FADH2 binding; flavine-adenine dinucleotide binding
Parent terms: is a nucleotide binding; is a anion binding
Child terms with annotated genes: FAD binding (43)
Aspect: molecular function
Evidence codes: IBA biological aspect of ancestor; IDA direct assay; IEA electronic annotation; IMP mutant phenotype; ISS sequence or structural similarity; NAS non-traceable author statement; TAS traceable author statement

Genes annotated directly (25):
- ACADVL (acyl-CoA dehydrogenase very long chain): enables, IDA PMID:9461620; IEA
- ACOX2 (acyl-CoA oxidase 2): enables, IEA; ISS; IBA
- ACOX3 (acyl-CoA oxidase 3, pristanoyl): enables, IBA
- ACOXL (acyl-CoA oxidase like): enables, IBA
- AIFM2 (AIF family member 2, ferroptosis suppressor): enables, IDA PMID:15958387; IBA
- AOX1 (aldehyde oxidase 1): enables, IDA PMID:26322824; IDA PMID:26842593; IEA
- CYBB (cytochrome b-245 beta chain): enables, IMP PMID:9774399
- DPYD (dihydropyrimidine dehydrogenase): enables, ISS
- ETFA (electron transfer flavoprotein subunit alpha): enables, IDA PMID:10423253; IDA PMID:9334218; IEA; IBA
- ETFDH (electron transfer flavoprotein dehydrogenase): enables, ISS PMID:17050691
- FOXRED2 (FAD dependent oxidoreductase domain containing 2): enables, IDA PMID:19706418; IBA
- GFER (growth factor, augmenter of liver regeneration): enables, IDA PMID:22224850; IBA
- HACL2 (2-hydroxyacyl-CoA lyase 2): enables, IBA
- KDM1A (lysine demethylase 1A): enables, IDA PMID:15620353; IEA; IBA
- MTHFR (methylenetetrahydrofolate reductase): enables, IDA PMID:12673793
- MTRR (5-methyltetrahydrofolate-homocysteine methyltransferase reductase): enables, IDA PMID:17892308; IBA
- NDOR1 (NADPH dependent diflavin oxidoreductase 1): enables, IBA; IEA
- NOS1 (nitric oxide synthase 1): enables, IEA; ISS; IBA
- NOS2 (nitric oxide synthase 2): enables, IEA; ISS; IBA
- NOS3 (nitric oxide synthase 3): enables, NAS PMID:7488039; IEA; IBA
- NOX4 (NADPH oxidase 4): enables, TAS PMID:10869423
- NOX5 (NADPH oxidase 5): enables, NAS PMID:11483596
- POR (cytochrome p450 oxidoreductase): enables, IBA; IEA
- PPOX (protoporphyrinogen oxidase): enables, TAS PMID:7713909
- XDH (xanthine dehydrogenase): enables, IDA PMID:17301077; IEA

Genes annotated directly: enables, IEA (32):
ACAD10, ACAD11, ACAD8, ACAD9, ACADM, ACADS, ACADSB, AGPS, CHDH, COQ6, D2HGDH, DHCR24, DUS1L, DUS2, DUS3L, DUS4L, FMO1, FMO2, FMO3, FMO4, FMO5, FMO6P, IVD, KDM1B, KMO,
MTO1, PIPOX, SDHA, SQLE, TXNRD1, TXNRD2, TXNRD3

Genes annotated directly: enables, IEA; IBA (6):
ACADL ACOX1 DLD GCDH GSR LDHD

Further genes annotated to more specific terms (23):
CRY1, CYB5R1, MICAL3, QSOX1, CYB5R3, DAO, PRODH2, ERO1B, SQOR, MICAL2, DDO, DUOX1, ERO1A, PCYOX1, STEAP3, STEAP4, AIFM1, PRODH, CYB5R2, MMACHC, MICAL1, NQO2, CRY2
